Organism: Drosophila melanogaster
Source: Alliance of Genome Resources curated wild-type expression

Genes expressed here (35):
- Gr22d (Gustatory receptor 22d): (adult stage, in situ reporter); (adult stage, in situ reporter) PMID:21262465
- Gr39a (Gustatory receptor 39a): (adult stage, in situ reporter) PMID:21262465
- Gr58b (Gustatory receptor 58b): (adult stage, in situ reporter) PMID:21262465
- TrpA1 (Transient receptor potential cation channel A1): (adult stage, in situ reporter) PMID:20404155
- Gr33a (Gustatory receptor 33a): (adult stage, in situ reporter) PMID:26524963; (adult stage, in situ reporter) PMID:21262465
- Desi (Desiccate): (adult stage, in situ reporter)
- Gr89a (Gustatory receptor 89a): (adult stage, in situ reporter) PMID:21262465
- Gr5a (Gustatory receptor 5a): (adult stage, in situ reporter) PMID:21262465
- Gr22f (Gustatory receptor 22f): (adult stage, in situ reporter) PMID:21262465; (adult stage, in situ reporter) PMID:12362054
- Gr64b (Gustatory receptor 64b): (adult stage, in situ reporter) PMID:25702577
- Gr28a (Gustatory receptor 28a): (adult stage, in situ reporter) PMID:21262465; (adult stage, in situ reporter) PMID:18067151
- Gr92a (Gustatory receptor 92a): (adult stage, in situ reporter) PMID:21262465
- Gr22b (Gustatory receptor 22b): (adult stage, in situ reporter) PMID:21262465
- Gr93b (Gustatory receptor 93b): (adult stage, in situ reporter) PMID:21262465
- Gr57a (Gustatory receptor 57a): (adult stage, in situ reporter) PMID:21262465
- Gr39b (Gustatory receptor 39b): (adult stage, in situ reporter) PMID:21262465
- Gr59c (Gustatory receptor 59c): (adult stage, in situ reporter) PMID:21262465
- Gr64e (Gustatory receptor 64e): (adult stage, in situ reporter) PMID:25702577
- Gr98b (Gustatory receptor 98b): (adult stage, in situ reporter) PMID:21262465
- Gr32a (Gustatory receptor 32a): (adult stage, in situ reporter) PMID:21262465; (adult stage, in situ reporter) PMID:12362054
- Gr59a (Gustatory receptor 59a): (adult stage, in situ reporter) PMID:21262465
- Gr36a (Gustatory receptor 36a): (adult stage, in situ reporter) PMID:21262465
- Gr64c (Gustatory receptor 64c): (adult stage, in situ reporter) PMID:25702577
- Gr28b (Gustatory receptor 28b): (adult stage, in situ reporter) PMID:12362054; (adult stage, in situ reporter) PMID:30622216; 2 more
- Gr98c (Gustatory receptor 98c): (adult stage, in situ reporter) PMID:21262465
- Gr98d (Gustatory receptor 98d): (adult stage, in situ reporter) PMID:21262465
- Gr36c (Gustatory receptor 36c): (adult stage, in situ reporter) PMID:21262465
- Gr36b (Gustatory receptor 36b): (adult stage, in situ reporter) PMID:21262465
- Gr66a (Gustatory receptor 66a): (adult stage, in situ reporter) PMID:21262465; (adult stage, in situ reporter) PMID:12362054
- Gr22e (Gustatory receptor 22e): (adult stage, in situ reporter) PMID:18067151; (adult stage, in situ reporter) PMID:12362054; 1 more
- Gr59d (Gustatory receptor 59d): (adult stage, in situ reporter) PMID:21262465
- Gr8a (Gustatory receptor 8a): (adult stage, in situ reporter) PMID:21262465
- Ir47a (Ionotropic receptor 47a): (adult stage, in situ reporter) PMID:25123314
- Gr59b (Gustatory receptor 59b): (adult stage, in situ reporter) PMID:21262465; (adult stage, in situ reporter) PMID:12362054
- Gr93a (Gustatory receptor 93a): (adult stage, in situ reporter) PMID:21262465

Further genes annotated to more specific terms (6):
- fuss (fussel)
- Gr64f (Gustatory receptor 64f)
- Ir56a (Ionotropic receptor 56a)
- Ir56b (Ionotropic receptor 56b)
- Ir56d (Ionotropic receptor 56d)
- Ir76b (Ionotropic receptor 76b)

Structure: short labellar taste bristle
Shortest of the three main labellar taste bristle types, it is around 15 micrometers long and is curved in a medial direction (Shanbhag et al., 2001). These taste bristles contain the sensory dendrites of 4 gustatory receptor neurons (Shanbhag et al., 2001), which can be sensitive to sugars, bitter stimuli, salt, or water (Meunier et al., 2003; Fujishiro et al., 1984), and one mechanosensory neuron (Shanbhag et al., 2001).
Identifier: FBbt:00007413
Synonyms: S-type sensillum; sTB
Parent terms: is a labellar taste bristle; part of labellar cap
Child terms with annotated genes: short labellar taste bristle S-a (32); short labellar taste bristle S-b (22); short labellar taste bristle S-c (11)
